Highly expressed in Endothelial cell
Mus musculus, miEAA, Cellular miRNAome Highly expressed mature

microRNAs (15):
- mmu-miR-30a-5p
- mmu-miR-21a-5p
- mmu-miR-181a-5p
- mmu-miR-126a-5p
- mmu-miR-126a-3p
- mmu-let-7f-5p
- mmu-miR-100-5p
- mmu-miR-191-5p
- mmu-let-7c-5p
- mmu-miR-26a-5p
- mmu-miR-10b-5p
- mmu-miR-10a-5p
- mmu-miR-27a-3p
- mmu-miR-222-3p
- mmu-miR-22-3p
